Organism: Homo sapiens
Source: Harmonizome dataset Allen Brain Atlas Prenatal Human Brain Tissue Gene Expression Profiles
Set type: tissue
Association: gene-tissue associations by differential expression of gene across tissues
Measurement: gene expression by microarray

High expression (396):
KIF16B, KCNH5, SHISA2, ZNF628, RBM24, KLHL14, PAFAH1B3, TNNI3K, DSEL, ADAMTS9, L3MBTL3, C1orf115, SOWAHC, EIF3J-DT, ARHGEF38, TNKS2, IRS1, SETX, OR6N2, LINC00954, LOC100127886, TAL2, GUCY2C, SLC12A3, SLC19A4P,
ZBTB34, REXO4, NPNT, CACNG3, NDUFAF2, EPHX4, BCL6, PTPN23, RASGEF1C, NECTIN3, CTDSPL, CAMLG, HHIPL1, RGS20, MTMR9LP, FLJ45248, SPMIP9, TMEM102, ZNF706, DCAF4L2, DPP6, PTPRK, PMS2P5, FLVCR1, RAP2B,
NME1, CYP1A1, MICAL3, LGALS8, ZNF79, GNE, KANSL2, DUSP19, MEPE, CARD18, MRTFA, TIMM29, PTDSS2, NUCB1, STAU1, RNF187, LOC646719, CCBE1, ANKMY2, ACIN1, SYNE1, PGBD4, RHCG, EIF1B, XTBD1,
OR4D5, FAM90A12, FRZB, OR8D1, ZDHHC2, MFSD6L, SDK1, SYT14, MED31, CACFD1, COPG2, DAAM1, MUSK, EPS8, STC2, UGT2B15, RAB29, YPEL1, STUM, LGI4, SPRYD4, CSK, RXFP4, TSPO, SNX9,
FHL1, SLC5A8, ATP2A1, BORCS6, ALDH3B1, TBCB, TGIF2LX, SLC11A2, TEPSIN, CR1, SLC6A5, TNR, MACROD1, BCL2L1, MAP2K6, ZBTB20-AS1, RSPO2, FAM241A, SMARCA2, MRPL10, MVK, PCSK7, TTC21A, FABP7, PCED1B,
BID, AGFG1, OPRK1, MAGEA8, CCDC71L, SLC25A51P1, BHLHA15, OPN1SW, TSTD2, RXFP1, FLRT3, ZNF333, SSX2IP, EXD3, LINC00900, GADD45GIP1, SPRY1, LINC00942, KLHL4, VPS18, BTNL9, LOC643923, KLHL40, WNT11, FLCN,
KIFC3, LOC389705, A1BG, HEXD, CCDC192, LOC494141, FAM219B, PSMG4, CATSPER4, FNDC11, LAYN, OR5M8, KNG1, TEN1, PRPS2, ALS2, SYBU, ZC2HC1A, NARF, DCTPP1, SIRT7, ST3GAL1, FJX1, FAM90A1, ICA1L,
POLR3A, TMEM101, ADGRG2, CAP2, TIMM17B, NT5M, MIF4GD, HTRA2, CLEC4D, LOC100272216, EMID1, TRPV5, NOL4, MED19, ZMYND19, HDAC10, NLRP6, LPAL2, CTTNBP2NL, GRP, DOK5, GATB, OR52L1, KLHL8, DCUN1D1,
KATNIP, PLK3, ZNF81, LINC00602, AICDA, PRKACB, GP6, NLRC5, KBTBD8, INHBA, PIK3R1, OSTN, TAFA1, IL17C, SCUBE1, ING2, WDR82, EBP, KDM2A, BHLHE23, H2BW4P, OR1A2, BBS12, EXOSC4, AQP7,
OIT3, DCLRE1B, TPST2, ZNF184, CFAP46, RALGPS1, TMPRSS2, MYT1L, OR10K2, LINC00471, ADD2, MC5R, SERP2, DTX4, SRPRB, CHRNB1, SPATA46, TNNT2, CARS2, ARMCX1, KCTD10, PTPN9, PKIA, CNRIP1, LOC402644,
EFNA2, SPATA18, TCEAL1, GPR135, LOC643997, C11ORF48, GMIP, TDRD7, P2RX5, HAP1, KCNK2, ZNF746, SS18L1, DUSP7, ZNF749, MPP4, DAZAP2, AMIGO2, TM6SF1, RAMP3, TRNAU1AP, MATCAP2, ACTL10, DYNLT2B, LOC100288367,
B3GALT1, DALRD3, BBC3, ZMAT2, CYP2F1, GALNT6, CHFR, CACNB1, CNTN3, SLC19A3, NDUFB11, AMT, PURG, EBAG9, MPG, CCDC73, LOC126170, SLC25A27, AKNAD1, MS4A2, AMELY, NFIL3, EIF4BP3, SENP1, ZBED4,
ETF1, ARHGAP15, ACTN2, POLR1C, CCDC28B, LOC728327, PPP2R5A, NPEPPS, RPLP0P2, NHSL1, TRMT61B, LOC100286895, NAA80, KCNG4, STRA13, PPM1J, ANKRD39, STRADB, PSMD9, VSTM2B, IL15, TMEM190, SEMG1, TOMM6, MIEN1,
KIAA0513, CSKMT, ZNF382, PLA2G4D, ENC1, CAPN10, THEMIS2, DCTN3, FAM89B, GLDC, ANKRD36BP1, SYT8, MIPEP, QSOX1, ZNF789, MTERF2, WWC1, C9orf78, ST6GAL2, TAF5L, DYRK2, HHLA2, MSTO1, SPATA3, UBE2E3,
PCDH11Y, HSD17B7, JMJD1C-AS1, DELEC1, ADAT2, LGALS9B, GAPDHS, RAB40B, ARMCX6, TMEM200A, VMO1, CHRM3, KLHL25, NUDCD3, ACTRT3, TPRXL, GRIN2B, NAGLU, CT62, DHX57, PARD6A, METTL2A, UBP1, POLR3GL, CYB5B,
OTOR, NT5C2, PMS2P2, C19orf53, ERICH3, RAB11FIP3, ABL2, ZNF34, IPO7, PCDHGB1, PTPN2, LAMTOR2, PMS2P10, RNF113A, TRAF4, MPC1, TRIM31, SAMHD1, CHAT, MED13L, SLC16A2

Low expression (372):
WWC3 NPTX2 GOLPH3L TMTC4 CLTRN PGM3 SH3BP4 MND1 RCSD1 LAPTM4B SAMD9 KRR1 SMC5 TMEM164 OR7E36P WDR35 CD34 UNC5B CCDC18 SLC16A10 GNG12 FCGBP LAT2 CYBB ADAP2
HCLS1 PIK3R3 SNX8 ZNF582 OR7E156P WARS2 SUCNR1 CCR1 SCPEP1 HRH1 GOPC LRRC32 FKBP5 GIMAP5 P2RX7 RPS6KA1 SEMA6A AKAP12 ETS1 RNF144B ITGA1 C1QB CA13 PLSCR1 TNFRSF12A
GBP4 TSPAN9 ABT1 RASL12 GCNT2 ANXA11 ETV6 TBC1D8B RELL1 ARHGAP25 TMTC2 AFAP1L1 ANAPC16 NMI CD248 ZNF438 PRPS1 B3GALT5-AS1 SLC2A1 RXRA CLEC4A STAT4 LILRB4 HLA-DPA1 RBM43
GIMAP2 HMOX1 GIMAP4 SLC67A2 CMTM6 DPY19L1 MYCT1 FAM43A ADAM12 EDNRA MYO1F SLFN11 ZBTB16 RLN2 SMOC1 TLK1 TMEM91 SFMBT1 SLC22A5 ACOT13 GGT5 TICRR BTG2 SHMT1 HCAR1
PIP5K1B UTY TNFSF10 THSD1 PRELP NEDD4 MREG RDX CSF1R HLA-DPB1 PLXDC2 STK26 MICB VWF ICAM1 OR7E24 NCF2 ZIC3 TGFB3 MFNG LEPR PRKCH NOVA1 SLCO2B1 POPDC1
TACC1 LXN TMEM182 PCGF5 RHBDF2 DENND2B ERAP1 LAMC1 PCTP HLA-J HIBADH SOX7 OR8B8 CTSH RGS16 LMO2 LMAN1 FAM114A1 SERPINF2 RGS10 CAST PSMD12 AMPD3 LUZP1 FCGRT
NEFH GGACT P2RY12 PLP1 SLC30A5 LOC100128398 PROCR PCDHB5 PRPS1L1 LST1 CEP83-DT PPIG NIBAN1 CYP2S1 HIC1 CDH1 HLA-DRA RUNX2 TREM2 TYROBP NET1 DSP SCIN FNDC5 E2F1
ITM2A CD302 CCNJL SPARC LRRC36 RTTN MATN2 LIMK2 WHAMM PF4 GMFG CYTOR SIGLEC14 AMY1B SLC38A3 ALDH9A1 CHKA GXYLT1 SQOR CENPK AASS FGD5 C3 LY86 ADAM17
FN1 ERBIN IL4R FOXF1 SVIP EPG5 CALCR SERTAD3 SIPA1 MYT1 DDR2 TEAD1 HLA-E PF4V1 GADD45A ARHGAP11A ADAM28 KCNE3 TLR1 GMPR SLC49A4 NSRP1 BMP2K CHCHD7 ADRB2
SLC12A7 IGFBP4 AMY2A SWAP70 SYT15 LOXL2 POLR2M CA2 CA4 EXPH5 CCDC150 WDFY4 ADORA2A RNASE6 LAPTM5 TNFAIP3 ERCC6 LPAR6 USF3 GPR34 AIMP1 ZFP36 BAG3 H3-5 VCL
EEF2K SPP1 HLA-H APOL3 PDK3 GNPDA1 TM4SF18 HLA-DOA MAP3K1 MNDA TBX3 PARP4 FYCO1 LOC100288860 RFC1 OCLN IRF2BP2 PDK4 A2M CLEC2B GPCPD1 UBXN2B EGR1 NLRC3 DGLUCY
PDZRN4 LOC100272217 ZIC4 APCDD1 PSMC3IP SUMF2 PABPC4L GYPA PARP12 THSD4 PARD3B RSPH4A TLR6 H3C8 IL6ST FCGR1A KIF13A TMEM35B UNC13B TLR5 AZI2 TEK EGFR ZFAND4 COL8A2
IRX2 TMEM255A STX16 RBBP5 ASB9 MSRB2 PRPF38A ANO6 CRB1 HLA-G AGPAT2 ELOVL7 PLEKHG1 CRNDE ASPDH DUSP5 HPSE2 IL13RA1 GNA12 CPAP IKZF1 GIMAP7 SLC16A3 OTUD1 CGNL1
KIF1B C14orf132 VSIG4 FLI1 HLA-B OXNAD1 GPR45 OLFML3 UTRN GOLIM4 TACC3 ACTL6A ACTN4 PSMB8 TRAF3IP3 SIDT2 STON1 NOX4 ZNHIT6 TMC8 RLN1 ADM SPC25 FCGR1BP SEMA3D
SH3RF1 KLHL5 FZD10 ABCG2 ERBB2 FAF2 SYK P2RY13 EVI2A CD74 IGSF6 SLC40A1 NAB1 ROBO4 DEPDC4 TCF12 JAK1 KCNAB2 HMGN5 TCF19 GTSF1 IFI30

Gene set: outer CP in dysgranular insular cortex
